Organism: Homo sapiens
Source: DISEASES (Jensen lab), knowledge channel; confidence from 1 to 5

Genes annotated directly: confidence 4, UniProtKB-KW (60):
DDHD1, KIF5A, AMPD2, NIPA1, SPAST, B4GALNT1, KIDINS220, RNF170, ABHD16A, NFU1, SPG21, NT5C2, PCYT2, TMEM63C, REEP2, PNPLA6, IBA57, MARS1, CAPN1, UBAP1, ALDH18A1, SPTAN1, GJC2, AP4B1, HPDL,
UCHL1, SELENOI, MAG, MTRFR, ARL6IP1, SLC33A1, PI4KA, HSPD1, KIF1A, ZFYVE27, FARS2, ATP5MC3, CYP2U1, AP4E1, ERLIN1, RTN2, ATP13A2, AMFR, AP5Z1, KLC2, ERLIN2, ENTPD1, FICD, HACE1, DDHD2,
GBA2, SPTSSA, CPT1C, AP4M1, KPNA3, AP4S1, DSTYK, TFG, VPS37A, C19orf12

Genes annotated directly: confidence 5, MedlinePlus | confidence 4, UniProtKB-KW (13):
ATL1, BSCL2, CYP7B1, FA2H, L1CAM, PLP1, REEP1, SPART, SPG11, SPG7, TECPR2, WASHC5, ZFYVE26

Term: ICD10:G82
